Gene set: Subiculum, ventral part, stratum radiatum
Species: Mus musculus
Database: Enrichr library Allen Brain Atlas
Set type: genes expressed above or below the brain average in a brain structure
Resource: http://www.brain-map.org/

Up-regulated or higher (301):
Lypd1, Srp14, Hinfp, Rims4, KIAA1598, Gpkow, Txndc15, Cyp8b1, Bmal2, Myadm, Usp16, Traip, Osbpl6, Rfc2, Thbs3, Hsh2d, Adnp, Ptprg, Plscr3, Apex1, Cpne2, Ssbp2, Npr3, Parp14, Tex10,
Pcgf1, Mios, Zxdc, Meaf6, Xrcc6, Erap1, Slc9a2, Rspo3, Rab43, Doc2b, Ust, St14, Chrd, Kctd6, Fras1, Gpn1, Slc2a10, Fbn2, Tbc1d19, Hic1, Chmp1a, Kcng1, Med12, Morc3, Egln2,
Eps8l1, Gpsm3, Entr1, Acvr2a, Notum, Fosl2, Ddx25, Slf1, Ptpn1, Esyt2, Foxg1, Son, Prelid3b, Bace2, Slc4a7, Prdm10, Zfp593, Fbln2, Usp10, Fbxl6, Pip5k1b, Ptges3l, Hes1, Aldh18a1, Cnih3,
Grp, Prg2, Six1, A1cf, Nkain2, Nfu1, Gpr176, Rgs3, Parm1, Ca12, Usp53, Ak4, Wdr74, Dio3, Gabra5, Ckap2, Tceal5, Lmo7, Trhr, Trpc4, Tle3, Rab27a, Spink8, Syt17, Slc8a1,
Wdr13, Tfr2, Gpr101, L2hgdh, C3ORF14, Fem1a, Taf1a, Srsf7, Grhl1, Rftn1, Lrriq1, Crim1, Usp24, Efna3, Ccn3, L3mbtl3, Nle1, Uxs1, Tmem247, Abhd15, Col4a1, Gas1, Cwc22, Slit2, Psd3,
Tnrc6c, Gls, Ngf, Chchd6, Nr4a3, Entrep2, Tmem9, Washc1, Thra, Cep55, Aasdh, Nxnl1, Kif23, Col23a1, Pxdn, Tspan33, Itgbl1, Gosr1, Mtfp1, Pnck, Cmtm4, Cldn9, Ascc2, Angpt2, Pcsk5,
Snrnp27, Moxd1, Slc19a1, Zc3h14, Ndst3, Ergic1, Rpa1, Gmds, Cmbl, Gmpr2, Ksr1, Lyg2, Pde11a, Tada2a, Kpna3, Clec1b, Tyr, Rph3al, Tmlhe, Thpo, Foxd1, Tfdp1, Fgf2, Hemk2, Cdrt4,
Snx5, Lhx2, Podnl1, Kirrel3, Clip4, Slc9a4, Fancg, Ocrl, Ptpdc1, Socs2, Tnfaip8l3, Elk1, Adcy6, Frmd4a, Pde9a, Coq8a, Larp1, Eml6, Rrs1, Rab26, Oxtr, Ripor2, C1ORF177, Chrna7, Med24,
Chst8, Samd7, Gins3, Fibcd1, Igfbp3, Ar, Hand1, Ddx39a, Cdc73, Arpc5, Fermt2, Agbl4, Ppp4r3b, Rspo2, Fbf1, Lpl, C1ql2, Gpr161, Fyco1, Pcdh20, Lman2l, Dyrk2, Slc35f5, Nmd3, Dr1,
Macrod2, Arr3, Fam8a1, Mdp1, Pth1r, Lpcat3, Arhgef26, Cyb5r1, Ltn1, Gcc2, Rybp, Os9, Csrnp2, Uhrf2, Sstr1, Htr3a, Haus8, Kcnv2, Chl1, Slit3, Cpsf6, Tsku, Sidt2, Sirt5, Dock4,
Siral2, Lrtm1, Trpv6, Glrx2, Colgalt1, Zdhhc6, Gmip, Ap3m1, Vkorc1l1, Pcdh19, Crtac1, P4ha2, Saa1, Dab2ip, Ptx3, Gpatch8, Unc5a, Abca8b, Cpt1c, Fam120c, Tek, Flad1, Ddah2, Gabra2, Ptpru,
Edar, Pou2af3, Armc9, Akap13, Kctd4, Rchy1, Chrm5, Snx12, OR13C8, Irx6, Cpsf4, Adcy3, Lag3, C12ORF57, Slc44a3, Opn1sw, Mfsd2a, Ccdc146, FLJ22184, Dars1, Fam149b, Artn, St6gal1, Ankzf1, Mrpl11,
Dcn

Down-regulated or lower (300):
H1f3, Aicda, Nodal, Plcxd2, Cdkn3, Cst8, Gemin6, Slc26a5, Prpsap2, Mboat1, Acbd3, Cd82, Plcl1, Steap2, Gip, Nanos3, Ppy, Fa2h, Rnd1, Tmem236, Kyat1, Plin1, Sat1, Gatm, C9ORF69,
Cebpg, Slc35f4, TSSK1B, Col15a1, Gjc3, Ehd2, Cxcl3, Kcnj8, SLCO1B3, Pym1, Arhgef15, Rinl, Fgf23, Pstpip2, Mrgprg, Opn3, Pcyt1a, Pcdha7, Sv2c, H1f6, Vars1, Gfer, Slc6a19, Pxk, STRA13,
Pld5, Lss, Sema7a, Rbm27, LOC101929327, Iah1, Slc38a2, Angpt4, Fam149a, Nova1, Chd7, Fads6, Wdfy4, Ankrd34c, Kcnip4, Pkd2l2, Spesp1, Itgb1, Phactr4, Tspan17, Cdh23, Ttf2, Itpkb, Rab37, Itfg2,
Or10a2, Itga5, Fhod3, Jup, Tmem41b, Arhgef10, Slc8a3, Rasa4, Or52l1, Enpp6, Gng4, Lgi3, Dhrs13, Slc25a15, Rbms1, OR3A3, Atp1b3, Otop3, Cd9, Ltc4s, Slc7a10, Or4k5, Klk6, Meox2, Pdyn,
Rab31, Vsig10, Immp2l, Nmral1, Trim21, Prnd, Dkk4, Ptgfr, Cyp27a1, Pacsin3, Pax6, Mog, REG1B, Thnsl1, Pappa2, Tigd2, Zbtb7b, Plekha8, Arhgef10l, Mapk12, Atrx, Mill2, Or1m1, Hjv, Mefv,
Tpo, Actr5, Kif13a, Ppp1r3f, Scn4b, Myo6, Ppp2r1a, Sorbs3, Gem, Cryba2, Rnf152, Mobp, Mbip, Gp2, Spsb1, Galnt13, Sema6d, Erbin, Abcc4, Anxa5, Fastkd3, Uts2, Arrdc5, ZNF804B, Heatr5a,
Nrg2, Mag, Stk36, Opalin, Lrrc10, Plin4, CLCA4, C20ORF173, Zic5, Itgax, Glb1l, C17ORF89, Fhdc1, Hnrnpr, Tjp3, Gprc5b, Dio1, Kif17, Dock11, Ttk, Nherf2, Slc39a14, Zan, Ninj2, SLC35E2B,
Lrrc10b, Metrn, Or52h1, Ddr1, Cd300lg, Tbx2, Vat1, Inpp5a, Nipal4, Dck, Padi2, Mrps11, Psat1, Lpar1, Tmc7, Sh3bgrl2, Csrp1, Coro6, Klhl25, Zdhhc22, Hcn3, Zfp521, Plbd2, Ebf3, Sigirr,
Tapbp, Cd3g, Fgf18, Setd7, Mmp27, Lrtm2, Timm8a1, Taf4b, Plod1, Sema6a, Vwf, Plaat1, Ano10, Gipc2, Rasal3, Ppp1r14a, Pbx3, Aass, LOC102723899, Slc26a3, C11ORF94, Ly6g6d, Bean1, SERPINB1, Grid2ip,
Slc25a25, Egr4, Impdh1, Fam163a, Cmtm5, Gramd2b, Fermt3, Cntn6, Ephb1, Glra1, Chrne, Csf1, Parvb, Kcnj10, Zswim2, Col24a1, Ppm1n, Aspa, Cldn11, Pdcd1, Pappa, Ctnnal1, Shd, Cavin4, Slc4a9,
Cacng4, Gpr139, Insrr, FAM127A, Septin4, Bpnt2, Lama3, Enpp2, ZNF205, Sim1, Ttc36, Serpinf1, Paqr7, Helq, Sox13, C1ORF50, Endog, Plcb4, Camk2d, Awat2, Mrgprx2, Znrf4, Inpp4b, Flt3l, Slc1a7,
Slc22a2, Pip5kl1, Taok2, Edil3, Fam3b, Akap12, Clic4, Nalcn, Hhatl, Plekhb1, Arhgef40, Mavs, Ugt8a, Tchp, Lipf, Sla2, Ttn, C6ORF118, Myo10, Paqr6, Kank1, Glra4, ZNF726, Ankfn1, Slc17a6
